# electron transport chain

Organism: Escherichia coli K-12
Source: Gene Ontology annotations
Aspect: biological process
Evidence codes: IBA biological aspect of ancestor; IDA direct assay; IEA electronic annotation; IMP mutant phenotype

A process in which a series of electron carriers operate together to transfer electrons from donors to any of several different terminal electron acceptors.

Genes annotated directly (3):
- fdx (reduced ferredoxin): involved in, IBA
- glpC (anaerobic glycerol-3-phosphate dehydrogenase subunit C): acts upstream of or within, IDA PMID:7576488 | involved in, IBA
- icd (isocitrate dehydrogenase): acts upstream of or within, IMP PMID:15221231; IMP PMID:776950

Genes annotated directly: involved in, IEA (10):
- cyoA (cytochrome bo3 subunit 2)
- frdA (fumarate reductase flavoprotein subunit)
- rsxA (SoxR)
- rsxB (SoxR)
- rsxC (SoxR)
- rsxD (SoxR)
- rsxE (SoxR)
- rsxG (SoxR)
- sdhA (succinate:quinone oxidoreductase, FAD binding protein)
- ydbK (putative pyruvate-flavodoxin oxidoreductase)

Further genes annotated to more specific terms (78):
appB appC ccp cybB cydA cydB cydX cyoB cyoC cyoD dld dmsA dmsB dmsC fdhF fdnG fdnH fdnI fdoG fdoH fdoI frdB frdC frdD hyaA
hyaB hyaC hybB hycB hycC hycD hycE hycF hycG hyfB hyfC hyfD hyfE hyfF hyfG hyfI napC narG narH narI narV narY narZ ndh nrfA
nrfB nrfC nrfD nuoA nuoB nuoC nuoE nuoF nuoG nuoH nuoI nuoJ nuoK nuoL nuoM nuoN sdhB sdhC sdhD torA torC torY torZ yceJ ydhU
ynfG ynfH yodB

Identifier: GO:0022900
Parent terms: is a generation of precursor metabolites and energy
Child terms with annotated genes: respiratory electron transport chain (81); P450-containing electron transport chain (1)
